# Leydig cell tumor

Organism: Caenorhabditis elegans
Source: Alliance of Genome Resources disease annotations
Evidence codes: IEA electronic annotation

A sex cord-gonadal stromal tumor that secretes testosterone characterized by excessive proliferation of Leydig cells located in ovary or testicle.

Associated genes (7):
- ver-3 (Tyrosine-protein kinase receptor ver-3): marker via orthology, IEA based on FLT1 (Hsa)
- ver-4 (Tyrosine-protein kinase receptor ver-4): marker via orthology, IEA based on FLT1 (Hsa)
- ver-1 (Protein ver-1): marker via orthology, IEA based on FLT1 (Hsa), PDGFRA (Hsa)
- fshr-1 (G-protein coupled receptors family 1 profile domain-containing protein): implicated via orthology, IEA based on LHCGR (Hsa)
- F59F5.3 (Protein kinase domain-containing protein): marker via orthology, IEA based on PDGFRB (Hsa)
- prmt-5 (Protein arginine N-methyltransferase 5): marker via orthology, IEA based on PRMT5 (Hsa)
- pvf-1 (Platelet-derived growth factor (PDGF) family profile domain-containing protein): marker via orthology, IEA based on PDGFA (Hsa), PDGFB (Hsa)

Identifier: DOID:2696
Synonyms: interstitial cell tumor; interstitial cell tumors; Leydig cell neoplasm
Parent terms: is a sex cord-gonadal stromal tumor
